# mitotic sister chromatid segregation

Organism: Mus musculus
Source: Gene Ontology annotations
Aspect: biological process
Evidence codes: IBA biological aspect of ancestor; IEA electronic annotation; IMP mutant phenotype; ISO sequence orthology; ISS sequence or structural similarity

The cell cycle process in which replicated homologous chromosomes are organized and then physically separated and apportioned to two sets during the mitotic cell cycle. Each replicated chromosome, composed of two sister chromatids, aligns at the cell equator, paired with its homologous partner. One homolog of each morphologic type goes into each of the resulting chromosome sets.

Genes annotated directly (16):
- 1700009N14Rik (RIKEN cDNA 1700009N14 gene): involved in, ISO
- Cenpi (centromere protein I): involved in, IEA; IBA
- Cit (citron): acts upstream of or within, IMP PMID:12764032
- Espl1 (extra spindle pole bodies 1, separase): acts upstream of or within, IMP (occurs in hepatocyte; occurs in liver) PMID:16533945 | involved in, IEA; ISO
- Ino80 (INO80 complex subunit): involved in, IEA; ISO
- Knl1 (kinetochore scaffold 1): involved in, ISS; ISO
- Knstrn (kinetochore-localized astrin/SPAG5 binding): involved in, ISS; IBA; IEA; ISO
- Mad2l1 (MAD2 mitotic arrest deficient-like 1): acts upstream of or within, IMP PMID:10892650
- Ndc80 (NDC80 kinetochore complex component): acts upstream of or within, ISO
- Nek2 (NIMA (never in mitosis gene a)-related expressed kinase 2): acts upstream of or within, IMP (occurs in early embryonic cell (metazoa); occurs in 1-cell stage embryo) PMID:15479717
- Nipbl (NIPBL cohesin loading factor): involved in, IMP PMID:29094699
- Nsl1 (NSL1, MIS12 kinetochore complex component): involved in, IEA
- Nusap1 (nucleolar and spindle associated protein 1): acts upstream of or within, ISO PMID:12963707
- Rasl2-9 (RAS-like, family 2, locus 9): involved in, ISO
- Zw10 (zw10 kinetochore protein): involved in, ISS; IBA; IEA; ISO
- Zwint (ZW10 interactor): involved in, IBA; ISO

Genes annotated directly: involved in, IBA (5):
- Kntc1 (kinetochore associated 1)
- Mis12 (MIS12 kinetochore complex component)
- Ncapg2 (non-SMC condensin II complex, subunit G2)
- Tubg1 (tubulin, gamma 1)
- Tubg2 (tubulin, gamma 2)

Genes annotated directly: involved in, ISS; IEA; ISO (9):
- Klhl22 (kelch-like 22)
- Plk1 (polo like kinase 1)
- Ran (RAN, member RAS oncogene family)
- Ska1 (spindle and kinetochore associated complex subunit 1)
- Ska2 (spindle and kinetochore associated complex subunit 2)
- Ska3 (spindle and kinetochore associated complex subunit 3)
- Spag5 (sperm associated antigen 5)
- Wapl (WAPL cohesin release factor)
- Zfp207 (zinc finger protein 207)

Further genes annotated to more specific terms (115):
Aaas, Abraxas1, Abraxas2, Akap8, Akap8l, Ankrd53, Arhgap33os, Arhgef10, Atf6b, Aurkb, Bccip, Becn1, Birc5, Ccdc61, Ccdc66, Ccnb1, Cdc20, Cdc23, Cdca8, Cdt1, Cenpa, Cenpc1, Cenpe, Cep192, Champ1,
Chek2, Chmp1a, Chmp1b, Chmp2a, Chmp2b, Chmp3, Chmp4c, Chmp5, Chmp6, Chmp7, Ckap2l, Clasp1, Clasp2, Cltc, Cul3, Dctn2, Dis3l2, Eml3, Eml4, Flna, Golga2, H3f3c, Incenp, Kansl1, Kansl3,
Kat2b, Kat5, Katnb1, Khdc3, Kif11, Kif14, Kif15, Kif18a, Kif18b, Kif22, Kif23, Kif2a, Kif2c, Kif3b, Kif4, Kifc1, Kifc5b, Kpnb1, Lsm14a, Mad1l1, Map10, Map9, Mapre1, Misp, Mybl2,
Mzt1, Ncapd2, Ncapd3, Ncapg, Ncaph, Ncaph2, Nudc, Nuf2, Nup62, Phf13, Pibf1, Pinx1, Poldip2, Ppp2r1a, Prc1, Prickle1, Psrc1, Rab11a, Racgap1, Rangrf, Rhoa, Rrs1, Seh1l, Sirt1, Smc1a,
Smc2, Smc3, Smc4, Snhg15, Spdl1, Spice1, Stag1, Stag2, Tex14, Tpx2, Ttk, Uhrf1, Vps4a, Vps4b, Wrap73

Identifier: GO:0000070
Synonyms: mitotic chromosome segregation
Parent terms: is a sister chromatid segregation; is a mitotic cell cycle process; part of mitotic nuclear division
Child terms with annotated genes: mitotic spindle elongation (9); mitotic chromosome condensation (14); mitotic chromosome movement towards spindle pole (5); mitotic metaphase chromosome alignment (58); mitotic sister chromatid separation (5); mitotic spindle assembly (57)
